Organism: Homo sapiens
Source: Harmonizome dataset HPO Gene-Disease Associations
Set type: phenotype
Association: gene-phenotype associations by mapping disease genes to disease phenotypes
Measurement: association by data aggregation

Genes (108):
- PEX10 (peroxisomal biogenesis factor 10)
- PAFAH1B1 (platelet activating factor acetylhydrolase 1b regulatory subunit 1)
- PEX5 (peroxisomal biogenesis factor 5)
- ATP7A (ATPase copper transporting alpha)
- HSD17B4 (hydroxysteroid 17-beta dehydrogenase 4)
- GTF2IRD1 (GTF2I repeat domain containing 1)
- KAT6B (lysine acetyltransferase 6B)
- GATA4 (GATA binding protein 4)
- ALG11 (ALG11 alpha-1,2-mannosyltransferase)
- NRAS (NRAS proto-oncogene, GTPase)
- TBX1 (T-box transcription factor 1)
- ARX (aristaless related homeobox)
- BRAF (B-Raf proto-oncogene, serine/threonine kinase)
- LETM1 (leucine zipper and EF-hand containing transmembrane protein 1)
- BUB3 (BUB3 mitotic checkpoint protein)
- PEX12 (peroxisomal biogenesis factor 12)
- SERPINH1 (serpin family H member 1)
- GHR (growth hormone receptor)
- ERF (ETS2 repressor factor)
- DIS3L2 (DIS3 like 3'-5' exoribonuclease 2)
- NSD1 (nuclear receptor binding SET domain protein 1)
- NSD2 (nuclear receptor binding SET domain protein 2)
- TP63 (tumor protein p63)
- MPST (mercaptopyruvate sulfurtransferase)
- SKI (SKI proto-oncogene)
- YWHAE (tyrosine 3-monooxygenase/tryptophan 5-monooxygenase activation protein epsilon)
- AKT3 (AKT serine/threonine kinase 3)
- HBA2 (hemoglobin subunit alpha 2)
- PEX26 (peroxisomal biogenesis factor 26)
- RIT1 (Ras like without CAAX 1)
- SOS1 (SOS Ras/Rac guanine nucleotide exchange factor 1)
- PTPN11 (protein tyrosine phosphatase non-receptor type 11)
- ACTB (actin beta)
- PIK3R2 (phosphoinositide-3-kinase regulatory subunit 2)
- GNPAT (glyceronephosphate O-acyltransferase)
- KANSL1 (KAT8 regulatory NSL complex subunit 1)
- HIC1 (HIC ZBTB transcriptional repressor 1)
- MAP2K1 (mitogen-activated protein kinase kinase 1)
- COX7B (cytochrome c oxidase subunit 7B)
- ABCD3 (ATP binding cassette subfamily D member 3)
- CLIP2 (CAP-Gly domain containing linker protein 2)
- ELN (elastin)
- RFC2 (replication factor C subunit 2)
- SZT2 (SZT2 subunit of KICSTOR complex)
- CPT2 (carnitine palmitoyltransferase 2)
- ETFDH (electron transfer flavoprotein dehydrogenase)
- FBN1 (fibrillin 1)
- PEX11B (peroxisomal biogenesis factor 11 beta)
- ETFA (electron transfer flavoprotein subunit alpha)
- PIK3CA (phosphatidylinositol-4,5-bisphosphate 3-kinase catalytic subunit alpha)
- PEX6 (peroxisomal biogenesis factor 6)
- CTSK (cathepsin K)
- FGFR2 (fibroblast growth factor receptor 2)
- CEP57 (centrosomal protein 57)
- PIGT (phosphatidylinositol glycan anchor biosynthesis class T)
- RBM8A (RNA binding motif protein 8A)
- MED12 (mediator complex subunit 12)
- BUB1B (BUB1 mitotic checkpoint serine/threonine kinase B)
- TWIST1 (twist family bHLH transcription factor 1)
- GTF2I (general transcription factor IIi)
- PEX14 (peroxisomal biogenesis factor 14)
- GNPTAB (N-acetylglucosamine-1-phosphate transferase subunits alpha and beta)
- PEX1 (peroxisomal biogenesis factor 1)
- BAZ1B (bromodomain adjacent to zinc finger domain 1B)
- PEX3 (peroxisomal biogenesis factor 3)
- GJA1 (gap junction protein alpha 1)
- CCND2 (cyclin D2)
- SOX9 (SRY-box transcription factor 9)
- GLI3 (GLI family zinc finger 3)
- SETBP1 (SET binding protein 1)
- BUB1 (BUB1 mitotic checkpoint serine/threonine kinase)
- A2ML1 (alpha-2-macroglobulin like 1)
- ANTXR1 (ANTXR cell adhesion molecule 1)
- PEX2 (peroxisomal biogenesis factor 2)
- TRPV4 (transient receptor potential cation channel subfamily V member 4)
- PEX16 (peroxisomal biogenesis factor 16)
- MEF2C (myocyte enhancer factor 2C)
- SH3PXD2B (SH3 and PX domains 2B)
- SIX6 (SIX homeobox 6)
- ANKRD11 (ankyrin repeat domain 11)
- FGF10 (fibroblast growth factor 10)
- TBCE (tubulin folding cofactor E)
- FGFR1 (fibroblast growth factor receptor 1)
- NELFA (negative elongation factor complex member A)
- BMP4 (bone morphogenetic protein 4)
- LBR (lamin B receptor)
- IGBP1 (immunoglobulin binding protein 1)
- STIM1 (stromal interaction molecule 1)
- TBL2 (transducin beta like 2)
- UPF3B (UPF3B regulator of nonsense mediated mRNA decay)
- ETFB (electron transfer flavoprotein subunit beta)
- FGFR3 (fibroblast growth factor receptor 3)
- LRP5 (LDL receptor related protein 5)
- KRAS (KRas proto-oncogene, GTPase)
- ZDHHC9 (zDHHC palmitoyltransferase 9)
- MMACHC (metabolism of cobalamin associated C)
- HBA1 (hemoglobin subunit alpha 1)
- AP1S1 (adaptor related protein complex 1 subunit sigma 1)
- LIMK1 (LIM domain kinase 1)
- PEX19 (peroxisomal biogenesis factor 19)
- CPAP (centrosome assembly and centriole elongation protein)
- BPNT2 (3'(2'), 5'-bisphosphate nucleotidase 2)
- RAF1 (Raf-1 proto-oncogene, serine/threonine kinase)
- SATB2 (SATB homeobox 2)
- WASHC5 (WASH complex subunit 5)
- NFIX (nuclear factor I X)
- PEX13 (peroxisomal biogenesis factor 13)
- MAP2K2 (mitogen-activated protein kinase kinase 2)

Set: high forehead
An abnormally increased height of the forehead. (Human Phenotype Ontology, HP_0000348)
Link: http://compbio.charite.de/hpoweb/showterm?id=HP:0000348
